Organism: Mus musculus
Source: miEAA, NPInter mature

microRNAs (2):
- mmu-miR-543-3p
- mmu-miR-96-5p

microRNA set: NONMMUG015920
